MP_ABNORMAL_CORTICAL_MARGINAL_ZONE_MORPHOLOGY
Mus musculus, MSigDB 2026.2.Mm, Mammalian Phenotype Ontology

any structural anomaly of the developing superficial cortical layer located just under the pia matter

Exact source: MP:0000792

Members (19):
- Adgrg1 (adhesion G protein-coupled receptor G1)
- Apaf1 (apoptotic peptidase activating factor 1)
- Arx (aristaless related homeobox)
- Celsr3 (cadherin, EGF LAG seven-pass G-type receptor 3)
- Dab1 (disabled 1)
- Dmrta2 (doublesex and mab-3 related transcription factor like family A2)
- Fkrp (fukutin related protein)
- Foxc1 (forkhead box C1)
- Kit (Kit proto-oncogene receptor tyrosine kinase)
- Lamc1 (laminin, gamma 1)
- Mapk8ip3 (mitogen-activated protein kinase 8 interacting protein 3)
- Marcks (myristoylated alanine rich protein kinase C substrate)
- Napa (N-ethylmaleimide sensitive fusion protein attachment protein alpha)
- Neurog2 (neurogenin 2)
- Pomgnt1 (protein O-linked mannose beta 1,2-N-acetylglucosaminyltransferase)
- Prx (periaxin)
- Psen1 (presenilin 1)
- Reln (reelin)
- Trp73 (transformation related protein 73)
